Gene list: Rutaecarpine CTD 00001353
Species: Homo sapiens
Database: Enrichr library DSigDB
Set type: genes related to a drug: targets, kinase assay hits, perturbation signatures and literature links
Resource: http://tanlab.ucdenver.edu/DSigDB/DSigDBv1.0/

Genes (21):
AHR AHRR ATAD5 CYP1A1 CYP1A2 CYP1B1 HIF1A HSD17B10 ITGA4 NPC1 NR0B1 NR1I2 NR5A1 PRKN RAB9A SENP6 SENP7 SMARCA2 SMN1 SMN2 THPO
